Organism: Mus musculus
Source: DoRothEA, low-confidence levels D and E
Confidence scale: A (highest, curated) to E (lowest, predicted from motifs or co-expression)

Confidence D, negative mode of regulation (82):
- Adamts9 (ADAM metallopeptidase with thrombospondin type 1 motif 9)
- Akap13 (A kinase anchor protein 13)
- Arfgef2 (ARF guanine nucleotide exchange factor 2)
- Arhgap26 (Rho GTPase activating protein 26)
- Arhgef3 (Rho guanine nucleotide exchange factor 3)
- Atp9a (ATPase, class II, type 9A)
- Atxn7 (ataxin 7)
- Auts2 (autism susceptibility candidate 2)
- Bcas1 (brain enriched myelin associated protein 1)
- Bcas3 (BCAS3 microtubule associated cell migration factor)
- Bhlhe40 (basic helix-loop-helix family, member e40)
- Brip1 (BRCA1 interacting protein C-terminal helicase 1)
- Cap1 (cyclase associated actin cytoskeleton regulatory protein 1)
- Creb5 (cAMP responsive element binding protein 5)
- Csde1 (cold shock domain containing E1, RNA binding)
- Dennd2c (DENN domain containing 2C)
- Dennd3 (DENN domain containing 3)
- Dock10 (dedicator of cytokinesis 10)
- Dok5 (docking protein 5)
- Dusp22 (dual specificity phosphatase 22)
- Fnbp1 (formin binding protein 1)
- Fndc3b (fibronectin type III domain containing 3B)
- Fyn (Fyn proto-oncogene, Src family tyrosine kinase)
- Gas2 (growth arrest specific 2)
- Gramd1b (GRAM domain containing 1B)
- Gse1 (genetic suppressor element 1, coiled-coil protein)
- Hipk1 (homeodomain interacting protein kinase 1)
- Hivep2 (human immunodeficiency virus type I enhancer binding protein 2)
- Ier5 (immediate early response 5)
- Ifngr1 (interferon gamma receptor 1)
- Itpr2 (inositol 1,4,5-triphosphate receptor 2)
- Kcnd3 (potassium voltage-gated channel, Shal-related family, member 3)
- Mad2l1 (MAD2 mitotic arrest deficient-like 1)
- Map3k5 (mitogen-activated protein kinase kinase kinase 5)
- Marchf10 (membrane associated ring-CH-type finger 10)
- Mef2c (myocyte enhancer factor 2C)
- Mideas (mitotic deacetylase associated SANT domain protein)
- Ncoa3 (nuclear receptor coactivator 3)
- Nfatc2 (nuclear factor of activated T cells, cytoplasmic, calcineurin dependent 2)
- Ntng1 (netrin G1)
- Pcyt1a (phosphate cytidylyltransferase 1, choline, alpha isoform)
- Pde4b (phosphodiesterase 4B, cAMP specific)
- Pip4k2a (phosphatidylinositol-5-phosphate 4-kinase, type II, alpha)
- Plcg2 (phospholipase C, gamma 2)
- Pmepa1 (prostate transmembrane protein, androgen induced 1)
- Prex1 (phosphatidylinositol-3,4,5-trisphosphate-dependent Rac exchange factor 1)
- Prickle2 (prickle planar cell polarity protein 2)
- Prkcb (protein kinase C, beta)
- Prmt6 (protein arginine N-methyltransferase 6)
- Prpf31 (pre-mRNA processing factor 31)
- Ptk2b (PTK2 protein tyrosine kinase 2 beta)
- Ptprg (protein tyrosine phosphatase receptor type G)
- Rad51b (RAD51 paralog B)
- Rad51c (RAD51 paralog C)
- Rbm47 (RNA binding motif protein 47)
- Rere (arginine glutamic acid dipeptide (RE) repeats)
- Rftn1 (raftlin lipid raft linker 1)
- Rho (rhodopsin)
- Rhog (ras homolog family member G)
- Rp1 (retinitis pigmentosa 1 (human))
- Runx1 (runt related transcription factor 1)
- Septin9 (septin 9)
- Slc1a5 (solute carrier family 1 (neutral amino acid transporter), member 5)
- Smad3 (SMAD family member 3)
- Sntn (sentan, cilia apical structure protein)
- Spred2 (sprouty-related EVH1 domain containing 2)
- Sptbn1 (spectrin beta, non-erythrocytic 1)
- St6gal1 (beta galactoside alpha 2,6 sialyltransferase 1)
- Sulf2 (sulfatase 2)
- Synpr (synaptoporin)
- Syt6 (synaptotagmin VI)
- Tex14 (testis expressed gene 14 intercellular bridge forming factor)
- Tmem131l (transmembrane 131 like)
- Tnfaip8 (tumor necrosis factor, alpha-induced protein 8)
- Trim33 (tripartite motif-containing 33)
- Trim37 (tripartite motif-containing 37)
- Usp32 (ubiquitin specific peptidase 32)
- Vasp (vasodilator-stimulated phosphoprotein)
- Vav3 (vav guanine nucleotide exchange factor 3)
- Vmp1 (vacuole membrane protein 1)
- Xylt1 (xylosyltransferase 1)
- Zmynd8 (zinc finger, MYND-type containing 8)

Confidence D, positive mode of regulation (2):
Igfbp5, Cdkn1a

Transcription factor: Etv6 (ets variant 6)
